WAY-151693
Homo sapiens, Probes & Drugs

Targets (4):
- ADAM17 (ADAM metallopeptidase domain 17): biochemical pActivity 6.54
- MMP1 (matrix metallopeptidase 1): biochemical pActivity 6.84
- MMP13 (matrix metallopeptidase 13): inhibitor; biochemical pActivity 8.1
- MMP9 (matrix metallopeptidase 9): biochemical pActivity 8.3
